Organism: Homo sapiens
Source: Enrichr library Jensen TISSUES
Set type: genes or proteins expressed in a tissue or cell type
Resource: http://tissues.jensenlab.org/

Genes (32):
- SELL (selectin L)
- PPIL4 (peptidylprolyl isomerase like 4)
- AOC3 (amine oxidase copper containing 3)
- CXCR5 (C-X-C motif chemokine receptor 5)
- ICAM1 (intercellular adhesion molecule 1)
- CXCL13 (C-X-C motif chemokine ligand 13)
- ITGAL (integrin subunit alpha L)
- CXCL12 (C-X-C motif chemokine ligand 12)
- ICAM2 (intercellular adhesion molecule 2)
- FUT7 (fucosyltransferase 7)
- CD44 (CD44 molecule (IN blood group))
- TK1 (thymidine kinase 1)
- CCL21 (C-C motif chemokine ligand 21)
- CHST4 (carbohydrate sulfotransferase 4)
- CCL19 (C-C motif chemokine ligand 19)
- CD300LG (CD300 molecule like family member g)
- CCR7 (C-C motif chemokine receptor 7)
- ITGA4 (integrin subunit alpha 4)
- JAM2 (junctional adhesion molecule 2)
- CD4 (CD4 molecule)
- ADGRG6 (adhesion G protein-coupled receptor G6)
- CD8A (CD8 subunit alpha)
- MADCAM1 (mucosal vascular addressin cell adhesion molecule 1)
- CHST1 (carbohydrate sulfotransferase 1)
- HECA (HECA ribonucleoprotein granule regulator)
- SELP (selectin P)
- SELPLG (selectin P ligand)
- NTAN1 (N-terminal asparagine amidase)
- ENPP2 (ectonucleotide pyrophosphatase/phosphodiesterase 2)
- SELE (selectin E)
- LTBR (lymphotoxin beta receptor)
- VCAM1 (vascular cell adhesion molecule 1)

Gene list: High_endothelial_venule
